microRNA set: AKT1S1
Species: Homo sapiens
Database: miEAA, NPInter mature

microRNAs (14):
hsa-miR-124-3p, hsa-miR-1263, hsa-miR-142-3p, hsa-miR-185-3p, hsa-miR-3134, hsa-miR-3180-3p, hsa-miR-3189-3p, hsa-miR-3192-5p, hsa-miR-3196, hsa-miR-432-3p, hsa-miR-491-3p, hsa-miR-506-3p, hsa-miR-92a-2-5p, hsa-miR-92b-3p
